GO term: positive regulation of calcium ion import across plasma membrane
Species: Bos taurus
Database: Gene Ontology annotations
Description: Any process that activates or increases the frequency, rate or extent of calcium ion import across plasma membrane.
Identifier: GO:1905665
Synonyms: up regulation of calcium ion import across plasma membrane; up-regulation of calcium ion import across plasma membrane; upregulation of calcium ion import across plasma membrane
Parent terms: is a positive regulation of calcium ion import; is a positive regulation of calcium ion transmembrane transport; is a regulation of calcium ion import across plasma membrane
Regulates: positively regulates calcium ion import across plasma membrane
Aspect: biological process
Evidence codes: IEA electronic annotation

Genes annotated directly (2):
- MS4A1 (membrane spanning 4-domains A1): involved in, IEA
- GRM6 (glutamate metabotropic receptor 6): involved in, IEA
